Disease: Diamond-Blackfan anemia 4
Species: Drosophila melanogaster
Database: Alliance of Genome Resources disease annotations
Description: A Diamond-Blackfan anemia that has material basis in heterozygous mutation in the RPS17 gene on chromosome 15q25.2.
Identifier: DOID:0111890
Synonyms: DBA4; RPS17-related Diamond-Blackfan anemia
Parent terms: is a autosomal dominant disease; is a Diamond-Blackfan anemia
Evidence codes: IEA electronic annotation

Associated genes (1):
- RpS17 (Ribosomal protein S17): implicated via orthology, IEA based on RPS17 (Hsa)
